Gene set: tnfrsf10a
Organism: Homo sapiens
Source: Harmonizome dataset GeneRIF Biological Term Annotations
Set type: biological term
Association: gene-biological term associations from literature-supported statements describing functions of genes
Measurement: association by literature curation
tumor necrosis factor receptor superfamily, member 10a. The protein encoded by this gene is a member of the TNF-receptor superfamily. This receptor is activated by tumor necrosis factor-related apoptosis inducing ligand (TNFSF10/TRAIL), and thus transduces cell death signal and induces cell apoptosis. Studies with FADD-deficient mice suggested that FADD, a death domain containing adaptor protein, is required for the apoptosis mediated by this protein. [provided by RefSeq, Jul 2008] (NCBI Entrez Gene Database, 8797)

Genes (3):
- TNFRSF10A (TNF receptor superfamily member 10a)
- MALL (mal, T cell differentiation protein like)
- RARA (retinoic acid receptor alpha)
